Organism: Homo sapiens
Source: miEAA, miRWalk GO mature

microRNAs (4):
- hsa-miR-1229-3p
- hsa-miR-155-5p
- hsa-let-7a-5p
- hsa-miR-124-3p

microRNA set: GO0052796 exo alpha 2 >8 sialidase activity
